GO term: early endosome to Golgi transport
Species: Caenorhabditis elegans
Database: Gene Ontology annotations
Description: The directed movement of substances from early endosomes to the Golgi.
Identifier: GO:0034498
Synonyms: PGE to Golgi transport; post-Golgi endosome to Golgi transport
Parent terms: is a retrograde transport, endosome to Golgi; is a Golgi vesicle transport
Aspect: biological process
Evidence codes: IBA biological aspect of ancestor; IMP mutant phenotype

Genes annotated directly (1):
- rab-6.2 (Ras-related protein rab-6.2): involved in, IMP (has input glr-1) PMID:22213799

Genes annotated directly: involved in, IBA (4):
sedl-1 T10F2.5 trpp-10 trpp-9
